Organism: Homo sapiens
Source: Gene Ontology annotations
Aspect: biological process
Evidence codes: IC inferred by curator; IDA direct assay; IEA electronic annotation; IMP mutant phenotype

Genes annotated directly (9):
- POLD1 (DNA polymerase delta 1, catalytic subunit): involved in, IDA PMID:11595739; IEA
- POLD2 (DNA polymerase delta 2, accessory subunit): involved in, IDA PMID:11595739; IEA
- POLD3 (DNA polymerase delta 3, accessory subunit): involved in, IDA PMID:11595739; IMP PMID:38099988
- POLK (DNA polymerase kappa): involved in, IDA PMID:11024016
- POLL (DNA polymerase lambda): involved in, IDA PMID:19806195
- REV1 (REV1 DNA directed polymerase): involved in, IDA PMID:10536157
- REV3L (REV3 like, DNA directed polymerase zeta catalytic subunit): involved in, IDA (part of translesion synthesis) PMID:24449906
- TERT (telomerase reverse transcriptase): involved in, IDA PMID:9398860
- TYMS (thymidylate synthetase): involved in, IC PMID:15093541

Genes annotated directly: involved in, IEA (15):
- POLB (DNA polymerase beta)
- LIG1 (DNA ligase 1)
- POLE (DNA polymerase epsilon, catalytic subunit)
- LIG3 (DNA ligase 3)
- CHRAC1 (chromatin accessibility complex subunit 1)
- POLG (DNA polymerase gamma, catalytic subunit)
- POLM (DNA polymerase mu)
- POLE4 (DNA polymerase epsilon 4, accessory subunit)
- O00370
- ERVK-9 (endogenous retrovirus group K member 9)
- LIG4 (DNA ligase 4)
- POLG2 (DNA polymerase gamma 2, accessory subunit)
- NYNRIN (NYN domain and retroviral integrase containing)
- DNTT (DNA nucleotidylexotransferase)
- POLE3 (DNA polymerase epsilon 3, accessory subunit)

Complexes and other annotated entities (4):
- DNA polymerase epsilon complex: involved in, IEA
- XRCC1 DNA repair complex: involved in, IEA
- DNA polymerase delta complex: involved in, IEA
- Mitochondrial DNA polymerase gamma complex: involved in, IEA

Further genes annotated to more specific terms (68):
A0AAQ5BHU3, ACD, CDKN2D, CNOT12, DKC1, DTL, ERVK-10, ERVK-11, ERVK-18, ERVK-19, ERVK-25, ERVK-6, ERVK-7, ERVK-8, FAAP20, GAR1, HERVK_113, HMBOX1, Homo sapiens (human) Vertebrate telomerase RNA (ENSG00000277925.1), HROB, HSP90AA1, HSP90AB1, HSP90AB3P, MAD2L2, MRE11,
NHP2, NOP10, PARP10, PCLAF, PCNA, PIF1, PINX1, POLA1, POLD4, POLDIP2, POLE2, POLH, POLI, POLN, POLQ, POT1, PRIMPOL, PTGES3, RAD50, RCHY1, RFC1, RFC3, RPA1, RRM1, RRM2,
RRM2B, SIRT1, SPATA22, SPRTN, SYCP1, TEP1, TERF1, TERF2, TERF2IP, TK1, USP10, USP43, VCP, WRAP53, WRN, WRNIP1, XRCC5, ZBTB1

GO term: DNA biosynthetic process
The biosynthetic process resulting in the formation of DNA.
Identifier: GO:0071897
Synonyms: DNA anabolism; DNA biosynthesis; DNA formation; DNA synthesis
Parent terms: is a DNA metabolic process; is a nucleic acid biosynthetic process
Child terms with annotated genes: DNA synthesis involved in DNA repair (17); RNA-templated DNA biosynthetic process (39); DNA synthesis involved in DNA replication (26)
